Phenotype: resistance to chemicals: decreased (actinomycin D) (part 2 of 3)
Species: Saccharomyces cerevisiae S288C
Database: Saccharomyces Genome Database phenotype annotations
Parent terms: is a resistance to chemicals: decreased

Genes whose perturbation gives this phenotype, continued:
- LDB7: null, homozygous diploid, competitive growth PMID:16738548
- LDS2 (Lds2p): null, heterozygous diploid, systematic mutation set PMID:14718172
- LEA1: null, heterozygous diploid, systematic mutation set PMID:14718172
- LEM3: null, heterozygous diploid, systematic mutation set PMID:14718172
- LFT1: null, heterozygous diploid, systematic mutation set PMID:14718172
- LGE1: null, homozygous diploid, competitive growth PMID:16738548
- LOS1: null, heterozygous diploid, systematic mutation set PMID:14718172
- LPD1: null, heterozygous diploid, systematic mutation set PMID:14718172
- LPX2: null, heterozygous diploid, systematic mutation set PMID:14718172
- LRE1: null, heterozygous diploid, systematic mutation set PMID:14718172
- LSB1: null, heterozygous diploid, systematic mutation set PMID:14718172
- LSM1 (Lsm1p): null, homozygous diploid, competitive growth PMID:16738548
- LSM12: null, heterozygous diploid, systematic mutation set PMID:14718172
- LSM7: null, homozygous diploid, competitive growth PMID:16738548
- LUG1: null, heterozygous diploid, systematic mutation set PMID:14718172
- LYS1: null, heterozygous diploid, systematic mutation set PMID:14718172
- MAK10: null, homozygous diploid, competitive growth PMID:16738548; null, homozygous diploid, systematic mutation set PMID:24360837
- MAK3: null, homozygous diploid, systematic mutation set PMID:24360837
- MAS1: null, heterozygous diploid, systematic mutation set PMID:14718172
- MAY24: null, heterozygous diploid, systematic mutation set PMID:14718172
- MBB1 (Mbb1p): null, heterozygous diploid, systematic mutation set PMID:14718172
- MCA1: null, heterozygous diploid, systematic mutation set PMID:14718172
- MCK1: null, homozygous diploid, competitive growth PMID:16738548
- MCM1: null, heterozygous diploid, systematic mutation set PMID:14718172
- MCM2: null, heterozygous diploid, systematic mutation set PMID:14718172
- MCM3: null, heterozygous diploid, systematic mutation set PMID:14718172
- MCP1: null, heterozygous diploid, systematic mutation set PMID:14718172
- MCR1: null, homozygous diploid, competitive growth PMID:16738548
- MCT1: null, heterozygous diploid, systematic mutation set PMID:14718172
- MDG1: null, heterozygous diploid, systematic mutation set PMID:14718172
- MDM12: null, heterozygous diploid, systematic mutation set PMID:14718172
- MDR1: null, heterozygous diploid, systematic mutation set PMID:14718172
- MEC3: null, heterozygous diploid, systematic mutation set PMID:14718172
- MED8: null, heterozygous diploid, systematic mutation set PMID:14718172
- MEF1 (Mef1p): null, heterozygous diploid, systematic mutation set PMID:14718172
- MEH1: null, heterozygous diploid, systematic mutation set PMID:14718172
- MET1: null, heterozygous diploid, systematic mutation set PMID:14718172
- MET14 (adenylyl-sulfate kinase): null, heterozygous diploid, systematic mutation set PMID:14718172
- MET16: null, heterozygous diploid, systematic mutation set PMID:14718172
- MET17: null, heterozygous diploid, systematic mutation set PMID:14718172
- MET2: null, heterozygous diploid, systematic mutation set PMID:14718172
- MET22: null, homozygous diploid, competitive growth PMID:16738548
- MET30: null, heterozygous diploid, systematic mutation set PMID:14718172
- MGL2: null, heterozygous diploid, systematic mutation set PMID:14718172
- MHR1: null, heterozygous diploid, systematic mutation set PMID:14718172
- MIC12: null, heterozygous diploid, systematic mutation set PMID:14718172
- MIC26: null, heterozygous diploid, systematic mutation set PMID:14718172
- MIG2: null, heterozygous diploid, systematic mutation set PMID:14718172
- MIY3: null, heterozygous diploid, systematic mutation set PMID:14718172
- MKK2: null, heterozygous diploid, systematic mutation set PMID:14718172
- MLH1: null, homozygous diploid, competitive growth PMID:16738548
- MMP1: null, heterozygous diploid, systematic mutation set PMID:14718172
- MMS22: null, heterozygous diploid, systematic mutation set PMID:14718172
- MMS4: null, homozygous diploid, competitive growth PMID:16738548
- MNN10: null, heterozygous diploid, systematic mutation set PMID:24360837; null, homozygous diploid, systematic mutation set PMID:24360837
- MNN11: null, heterozygous diploid, systematic mutation set PMID:14718172
- MNN2: null, homozygous diploid, competitive growth PMID:16738548
- MNN9: null, heterozygous diploid, systematic mutation set PMID:24360837
- MNR2 (putative Mg(2+) transporter MNR2): null, heterozygous diploid, systematic mutation set PMID:14718172
- MON1: null, homozygous diploid, systematic mutation set PMID:24360837
- MOT3 (Mot3p): null, homozygous diploid, competitive growth PMID:16738548
- MPD2: null, homozygous diploid, competitive growth PMID:16738548
- MRN1: null, heterozygous diploid, systematic mutation set PMID:14718172
- MRP8: null, heterozygous diploid, systematic mutation set PMID:14718172
- MRPL15: null, heterozygous diploid, systematic mutation set PMID:14718172
- MRPL22: null, heterozygous diploid, systematic mutation set PMID:14718172
- MRPL32: null, heterozygous diploid, systematic mutation set PMID:14718172
- MRPL33: null, heterozygous diploid, systematic mutation set PMID:14718172
- MRPL38: null, heterozygous diploid, systematic mutation set PMID:14718172
- MRPL44: null, heterozygous diploid, systematic mutation set PMID:14718172
- MRPL9: null, heterozygous diploid, systematic mutation set PMID:14718172
- MRPS18: null, heterozygous diploid, systematic mutation set PMID:14718172
- MRX20: null, heterozygous diploid, systematic mutation set PMID:14718172
- MSE1: null, heterozygous diploid, systematic mutation set PMID:14718172
- MSH1: null, heterozygous diploid, systematic mutation set PMID:14718172
- MSH6: null, heterozygous diploid, systematic mutation set PMID:14718172
- MSR1 (arginine--tRNA ligase MSR1): null, heterozygous diploid, systematic mutation set PMID:14718172
- MTC7: null, heterozygous diploid, systematic mutation set PMID:14718172
- MTR10: null, heterozygous diploid, systematic mutation set PMID:14718172
- MUD2: null, heterozygous diploid, systematic mutation set PMID:14718172
- MUP3 (Mup3p): null, heterozygous diploid, systematic mutation set PMID:14718172
- MUS81: null, homozygous diploid, competitive growth PMID:16738548
- NAB6: null, homozygous diploid, competitive growth PMID:16738548
- NAP1: null, heterozygous diploid, systematic mutation set PMID:14718172
- NAT2: null, heterozygous diploid, systematic mutation set PMID:14718172
- NBP2: null, homozygous diploid, competitive growth PMID:16738548
- NCR1: null, heterozygous diploid, systematic mutation set PMID:14718172
- NDD1: null, heterozygous diploid, systematic mutation set PMID:14718172
- NDE1: null, heterozygous diploid, systematic mutation set PMID:14718172
- NEJ1: null, heterozygous diploid, systematic mutation set PMID:14718172
- NEL1: null, heterozygous diploid, systematic mutation set PMID:14718172
- NEO1: null, heterozygous diploid, systematic mutation set PMID:14718172
- NEW1: null, homozygous diploid, competitive growth PMID:16738548
- NFG1: null, heterozygous diploid, systematic mutation set PMID:14718172
- NGL2: null, heterozygous diploid, systematic mutation set PMID:14718172
- NGR1: null, heterozygous diploid, systematic mutation set PMID:14718172
- NHX1: null, homozygous diploid, competitive growth PMID:16738548
- NIP7: null, heterozygous diploid, systematic mutation set PMID:14718172
- NIT3: null, heterozygous diploid, systematic mutation set PMID:14718172
- NKP1: null, heterozygous diploid, systematic mutation set PMID:14718172
- NMA2: null, heterozygous diploid, systematic mutation set PMID:14718172
- NNT1: null, heterozygous diploid, systematic mutation set PMID:14718172
- NOC4: null, heterozygous diploid, systematic mutation set PMID:14718172
- NOP13: null, heterozygous diploid, systematic mutation set PMID:14718172
- NOP58 (RNA-processing protein NOP58): null, heterozygous diploid, systematic mutation set PMID:14718172
- NPR1 (serine/threonine protein kinase NPR1): null, heterozygous diploid, systematic mutation set PMID:14718172; null, homozygous diploid, competitive growth PMID:16738548
- NPR2: null, heterozygous diploid, systematic mutation set PMID:14718172
- NPR3: null, heterozygous diploid, systematic mutation set PMID:14718172
- NRS1: null, heterozygous diploid, systematic mutation set PMID:14718172
- NSG1: null, heterozygous diploid, systematic mutation set PMID:14718172
- NSL1: null, heterozygous diploid, systematic mutation set PMID:14718172
- NUC1: null, heterozygous diploid, systematic mutation set PMID:14718172
- NUP170: null, heterozygous diploid, systematic mutation set PMID:14718172
- NUP188: null, homozygous diploid, competitive growth PMID:16738548
- NUP53: null, heterozygous diploid, systematic mutation set PMID:14718172
- NVJ1: null, heterozygous diploid, systematic mutation set PMID:14718172
- OCA1: null, homozygous diploid, competitive growth PMID:16738548
- OCT1: null, heterozygous diploid, systematic mutation set PMID:14718172
- ODC2: null, heterozygous diploid, systematic mutation set PMID:14718172
- OPI3: null, homozygous diploid, competitive growth PMID:16738548
- OPI8: null, heterozygous diploid, systematic mutation set PMID:14718172; null, homozygous diploid, competitive growth PMID:16738548; null, homozygous diploid, systematic mutation set PMID:24360837
- OPI9: null, heterozygous diploid, systematic mutation set PMID:14718172
- ORT1: null, heterozygous diploid, systematic mutation set PMID:14718172
- OST3: null, heterozygous diploid, systematic mutation set PMID:14718172; null, homozygous diploid, competitive growth PMID:16738548
- OST6: null, homozygous diploid, competitive growth PMID:16738548
- OTU2: null, heterozygous diploid, systematic mutation set PMID:14718172
- OXR1: null, heterozygous diploid, systematic mutation set PMID:14718172
- PAD1: null, heterozygous diploid, systematic mutation set PMID:14718172
- PAM17: null, heterozygous diploid, systematic mutation set PMID:14718172
- PAU11: null, heterozygous diploid, systematic mutation set PMID:14718172
- PAU2 (seripauperin PAU2): null, heterozygous diploid, systematic mutation set PMID:14718172
- PBA1: null, heterozygous diploid, systematic mutation set PMID:14718172
- PBP1: null, homozygous diploid, competitive growth PMID:16738548
- PBS2: null, homozygous diploid, competitive growth PMID:16738548
- PCD1: null, heterozygous diploid, systematic mutation set PMID:14718172
- PCH2: null, heterozygous diploid, systematic mutation set PMID:14718172
- PCL8 (Pcl8p): null, heterozygous diploid, systematic mutation set PMID:14718172
- PCT1: null, heterozygous diploid, systematic mutation set PMID:14718172
- PDC1: null, heterozygous diploid, systematic mutation set PMID:14718172
- PDC6: null, heterozygous diploid, systematic mutation set PMID:14718172
- PEP12: null, homozygous diploid, competitive growth PMID:16738548; null, homozygous diploid, systematic mutation set PMID:24360837
- PEP5: null, heterozygous diploid, systematic mutation set PMID:14718172
- PEP7: null, homozygous diploid, systematic mutation set PMID:24360837
- PEP8: null, homozygous diploid, competitive growth PMID:16738548; null, homozygous diploid, systematic mutation set PMID:24360837
- PET54 (Pet54p): null, heterozygous diploid, systematic mutation set PMID:14718172
- PET9: null, heterozygous diploid, systematic mutation set PMID:14718172
- PEX2: null, heterozygous diploid, systematic mutation set PMID:14718172
- PEX22: null, heterozygous diploid, systematic mutation set PMID:14718172
- PEX25: null, heterozygous diploid, systematic mutation set PMID:14718172
- PEX31: null, heterozygous diploid, systematic mutation set PMID:14718172
- PEX4: null, heterozygous diploid, systematic mutation set PMID:14718172
- PEX6: null, heterozygous diploid, systematic mutation set PMID:14718172
- PGM1: null, homozygous diploid, competitive growth PMID:16738548
- PGS1: null, heterozygous diploid, systematic mutation set PMID:14718172
- PHO4: null, heterozygous diploid, systematic mutation set PMID:14718172
- PHO90: null, heterozygous diploid, systematic mutation set PMID:14718172
- PIN3: null, heterozygous diploid, systematic mutation set PMID:14718172
- PIN4: null, heterozygous diploid, systematic mutation set PMID:14718172; null, homozygous diploid, competitive growth PMID:16738548
- PIR5: null, heterozygous diploid, systematic mutation set PMID:14718172
- PKR1: null, homozygous diploid, systematic mutation set PMID:24360837
- PMP3: null, heterozygous diploid, systematic mutation set PMID:14718172; null, homozygous diploid, systematic mutation set PMID:24360837
- PMT2: null, homozygous diploid, competitive growth PMID:16738548
- PMT7: null, heterozygous diploid, systematic mutation set PMID:14718172
- PNS1: null, heterozygous diploid, systematic mutation set PMID:14718172
- POL12: null, heterozygous diploid, systematic mutation set PMID:14718172
- POL2 (DNA polymerase epsilon catalytic subunit): null, heterozygous diploid, systematic mutation set PMID:14718172
- PPA2: null, heterozygous diploid, systematic mutation set PMID:14718172
- PPM1: null, heterozygous diploid, systematic mutation set PMID:14718172
- PPZ2: null, heterozygous diploid, systematic mutation set PMID:14718172
- PRK1: null, heterozygous diploid, systematic mutation set PMID:14718172; null, homozygous diploid, competitive growth PMID:16738548
- PRM3: null, heterozygous diploid, systematic mutation set PMID:14718172
- PRO1: null, heterozygous diploid, systematic mutation set PMID:14718172
- PRP11 (spliceosome assembly protein PRP11): null, heterozygous diploid, systematic mutation set PMID:24360837
- PRP24: null, heterozygous diploid, systematic mutation set PMID:14718172
- PRP28: null, heterozygous diploid, systematic mutation set PMID:14718172
- PRR1: null, homozygous diploid, competitive growth PMID:16738548
- PRS1: null, heterozygous diploid, systematic mutation set PMID:14718172
- PRS4: null, heterozygous diploid, systematic mutation set PMID:14718172
- PRT1: null, heterozygous diploid, systematic mutation set PMID:14718172
- PSD1: null, heterozygous diploid, systematic mutation set PMID:14718172
- PSG1: null, homozygous diploid, competitive growth PMID:16738548
- PSR2: null, heterozygous diploid, systematic mutation set PMID:14718172
- PSY1: null, heterozygous diploid, systematic mutation set PMID:14718172
- PSY2: null, heterozygous diploid, systematic mutation set PMID:14718172
- PTC1: null, homozygous diploid, competitive growth PMID:16738548
- PTC7: null, heterozygous diploid, systematic mutation set PMID:14718172
- PTM1: null, heterozygous diploid, systematic mutation set PMID:14718172
- PTP3: null, heterozygous diploid, systematic mutation set PMID:14718172
- PUS1: null, homozygous diploid, competitive growth PMID:16738548
- PUS7: null, heterozygous diploid, systematic mutation set PMID:14718172
- PUT1: null, heterozygous diploid, systematic mutation set PMID:14718172
- PUT3: null, heterozygous diploid, systematic mutation set PMID:14718172
- PUT7: null, heterozygous diploid, systematic mutation set PMID:14718172
- RAD30: reduction of function, classical genetics PMID:34499654
- RAD55 (putative DNA-dependent ATPase RAD55): null, homozygous diploid, systematic mutation set PMID:24360837
- RAD57: null, homozygous diploid, competitive growth PMID:16738548; null, homozygous diploid, systematic mutation set PMID:24360837
- RAI1: null, heterozygous diploid, systematic mutation set PMID:14718172
- RAP1: null, heterozygous diploid, systematic mutation set PMID:24360837
- RAV1: null, homozygous diploid, competitive growth PMID:16738548; null, homozygous diploid, systematic mutation set PMID:24360837
- RAV2: null, homozygous diploid, competitive growth PMID:16738548; null, homozygous diploid, systematic mutation set PMID:24360837
- RBD2: null, heterozygous diploid, systematic mutation set PMID:14718172
- RBG1: null, heterozygous diploid, systematic mutation set PMID:14718172
- RBG2: null, heterozygous diploid, systematic mutation set PMID:14718172
- RBH1: null, heterozygous diploid, systematic mutation set PMID:14718172
- RBK1: null, homozygous diploid, competitive growth PMID:16738548; null, heterozygous diploid, systematic mutation set PMID:24360837
- RBP95: null, heterozygous diploid, systematic mutation set PMID:14718172
- RCE1: null, homozygous diploid, competitive growth PMID:16738548
- RCI37: null, homozygous diploid, competitive growth PMID:16738548
- RCK2: null, heterozygous diploid, systematic mutation set PMID:14718172
- RCY1: null, homozygous diploid, competitive growth PMID:16738548
- RDL2: null, heterozygous diploid, systematic mutation set PMID:14718172
- RDS2: null, heterozygous diploid, systematic mutation set PMID:14718172
- REG1: null, homozygous diploid, competitive growth PMID:16738548
- RET2: null, heterozygous diploid, systematic mutation set PMID:14718172
- REX4: null, heterozygous diploid, systematic mutation set PMID:14718172
- RFC3: null, heterozygous diploid, systematic mutation set PMID:14718172
- RFM1: null, heterozygous diploid, systematic mutation set PMID:14718172; null, homozygous diploid, competitive growth PMID:16738548
- RGM1: null, heterozygous diploid, systematic mutation set PMID:14718172
- RGP1: null, homozygous diploid, competitive growth PMID:16738548
- RIC1: null, homozygous diploid, competitive growth PMID:16738548
- RIM101: null, heterozygous diploid, systematic mutation set PMID:14718172
- RIO2: null, heterozygous diploid, systematic mutation set PMID:14718172
- RKI1: null, heterozygous diploid, systematic mutation set PMID:14718172
- RLI1: null, heterozygous diploid, systematic mutation set PMID:14718172
- RMD1: null, homozygous diploid, competitive growth PMID:16738548
- RMD6 (Rmd6p): null, heterozygous diploid, systematic mutation set PMID:14718172
- RMD8: null, homozygous diploid, competitive growth PMID:16738548
- RML2: null, heterozygous diploid, systematic mutation set PMID:14718172
- RMP1: null, heterozygous diploid, systematic mutation set PMID:14718172
- RNA1 (GTPase-activating protein RNA1): null, heterozygous diploid, systematic mutation set PMID:14718172
- RNH1: null, heterozygous diploid, systematic mutation set PMID:14718172
- ROM2: null, heterozygous diploid, systematic mutation set PMID:14718172
- ROT2: null, heterozygous diploid, systematic mutation set PMID:14718172; null, homozygous diploid, competitive growth PMID:16738548; null, homozygous diploid, systematic mutation set PMID:24360837
- ROX1: null, homozygous diploid, competitive growth PMID:16738548
- ROX3 (Rox3p): null, heterozygous diploid, systematic mutation set PMID:14718172
- RPA190: null, heterozygous diploid, systematic mutation set PMID:14718172; null, heterozygous diploid, systematic mutation set PMID:24360837
- RPA34: null, homozygous diploid, competitive growth PMID:16738548; null, homozygous diploid, systematic mutation set PMID:24360837
- RPA43: null, heterozygous diploid, systematic mutation set PMID:14718172
- RPA49: null, heterozygous diploid, systematic mutation set PMID:14718172; null, homozygous diploid, systematic mutation set PMID:24360837
- RPB10: null, heterozygous diploid, systematic mutation set PMID:14718172
- RPL3: null, heterozygous diploid, systematic mutation set PMID:14718172
- RPL34B: null, homozygous diploid, competitive growth PMID:16738548
- RPL35A: null, homozygous diploid, systematic mutation set PMID:24360837
- RPL37A: null, heterozygous diploid, systematic mutation set PMID:14718172
- RPL8B: null, heterozygous diploid, systematic mutation set PMID:14718172
- RPN3: null, heterozygous diploid, systematic mutation set PMID:14718172
- RPN4: null, homozygous diploid, competitive growth PMID:16738548
- RPN7: null, heterozygous diploid, systematic mutation set PMID:14718172
- RPP1B: null, homozygous diploid, competitive growth PMID:16738548
- RPS22B: null, heterozygous diploid, systematic mutation set PMID:14718172
- RPS27B: null, heterozygous diploid, systematic mutation set PMID:14718172
- RPS8A: null, homozygous diploid, competitive growth PMID:16738548
- RPT1: null, heterozygous diploid, systematic mutation set PMID:14718172
- RQC1: null, heterozygous diploid, systematic mutation set PMID:14718172
- RRM3: null, heterozygous diploid, systematic mutation set PMID:14718172
- RRN10: null, heterozygous diploid, systematic mutation set PMID:14718172
- RRN5: null, heterozygous diploid, systematic mutation set PMID:14718172
- RRP12: null, heterozygous diploid, systematic mutation set PMID:14718172
- RRP3: null, heterozygous diploid, systematic mutation set PMID:14718172
- RRP8: null, heterozygous diploid, systematic mutation set PMID:14718172
- RRT12: null, homozygous diploid, competitive growth PMID:16738548
- RRT5: null, heterozygous diploid, systematic mutation set PMID:14718172
- RSA1 (Rsa1p): null, heterozygous diploid, systematic mutation set PMID:14718172
- RSC4: null, heterozygous diploid, systematic mutation set PMID:14718172
- RSC8: null, heterozygous diploid, systematic mutation set PMID:14718172
- RSF1 (Rsf1p): null, heterozygous diploid, systematic mutation set PMID:14718172
- RSM22: null, heterozygous diploid, systematic mutation set PMID:14718172
- RSM25: null, heterozygous diploid, systematic mutation set PMID:14718172
- RSM27: null, heterozygous diploid, systematic mutation set PMID:14718172
- RSN1: null, heterozygous diploid, systematic mutation set PMID:14718172
- RSR1: null, heterozygous diploid, systematic mutation set PMID:14718172
- RTC4: null, heterozygous diploid, systematic mutation set PMID:14718172
- RUD3: null, homozygous diploid, competitive growth PMID:16738548
- RVS161: null, homozygous diploid, competitive growth PMID:16738548
- SAC6: null, heterozygous diploid, systematic mutation set PMID:14718172
- SAC7: null, homozygous diploid, competitive growth PMID:16738548; null, homozygous diploid, systematic mutation set PMID:24360837
- SAE2 (ssDNA endodeoxyribonuclease SAE2): null, homozygous diploid, competitive growth PMID:16738548
- SAM35: null, heterozygous diploid, systematic mutation set PMID:14718172
- SAM4: null, heterozygous diploid, systematic mutation set PMID:14718172
- SAP155: null, homozygous diploid, competitive growth PMID:16738548
- SAY1: null, heterozygous diploid, systematic mutation set PMID:14718172
- SBE22: null, heterozygous diploid, systematic mutation set PMID:14718172; null, homozygous diploid, competitive growth PMID:16738548; null, heterozygous diploid, systematic mutation set PMID:24360837
- SCD6: null, heterozygous diploid, systematic mutation set PMID:14718172
- SCS7: null, homozygous diploid, competitive growth PMID:16738548
- SCW10: null, heterozygous diploid, systematic mutation set PMID:14718172
- SCY1: null, heterozygous diploid, systematic mutation set PMID:14718172
- SDC1: null, homozygous diploid, competitive growth PMID:16738548
- SDH4: null, heterozygous diploid, systematic mutation set PMID:14718172
- SDS23: null, heterozygous diploid, systematic mutation set PMID:14718172
- SDS3: null, heterozygous diploid, systematic mutation set PMID:14718172
- SEC22: null, heterozygous diploid, systematic mutation set PMID:14718172
- SEC28: null, heterozygous diploid, systematic mutation set PMID:14718172
- SEC62: null, heterozygous diploid, systematic mutation set PMID:14718172
- SEC72: null, heterozygous diploid, systematic mutation set PMID:14718172
- SEG2: null, heterozygous diploid, systematic mutation set PMID:14718172
- SEN54: null, heterozygous diploid, systematic mutation set PMID:14718172
- SET2: null, heterozygous diploid, systematic mutation set PMID:14718172
- SFM1 (protein-arginine N-methyltransferase SFM1): null, heterozygous diploid, systematic mutation set PMID:14718172
- SGD1: null, heterozygous diploid, systematic mutation set PMID:14718172
- SGS1: null, heterozygous diploid, systematic mutation set PMID:14718172
- SGT1: null, heterozygous diploid, systematic mutation set PMID:14718172
- SGT2: null, heterozygous diploid, systematic mutation set PMID:14718172
- SHE1: null, heterozygous diploid, systematic mutation set PMID:14718172
- SHE2: null, heterozygous diploid, systematic mutation set PMID:14718172
- SHE4: null, heterozygous diploid, systematic mutation set PMID:14718172
- SIP5: null, heterozygous diploid, systematic mutation set PMID:14718172
- SKI2: null, heterozygous diploid, systematic mutation set PMID:14718172
- SKI6: null, heterozygous diploid, systematic mutation set PMID:14718172
- SKN7: null, homozygous diploid, competitive growth PMID:16738548
- SLX4: null, heterozygous diploid, systematic mutation set PMID:14718172
- SMI1: null, homozygous diploid, competitive growth PMID:16738548
- SMP3 (glycosylphosphatidylinositol-alpha 1,2 mannosyltransferase): null, heterozygous diploid, systematic mutation set PMID:14718172
- SND1: null, heterozygous diploid, systematic mutation set PMID:14718172
